Disease: dehydrated hereditary stomatocytosis 2
Species: Homo sapiens
Database: GenCC gene-disease validity submissions
Identifier: MONDO:0014737

Genes (1):
- KCNN4 (potassium calcium-activated channel subfamily N member 4): moderate (autosomal dominant, Ambry Genetics); strong (autosomal dominant, Labcorp Genetics (formerly Invitae)) PMID:26148990 PMID:26178367; strong (autosomal dominant, PanelApp Australia) PMID:26148990 PMID:26178367
